GO term: response to vitamin D
Species: Canis lupus familiaris
Database: Gene Ontology annotations
Description: Any process that results in a change in state or activity of a cell or an organism (in terms of movement, secretion, enzyme production, gene expression, etc.) as a result of a vitamin D stimulus.
Identifier: GO:0033280
Synonyms: response to calciferol
Parent terms: is a response to vitamin; is a response to lipid; is a response to oxygen-containing compound
Child terms with annotated genes: cellular response to vitamin D (5)
Aspect: biological process
Evidence codes: IBA biological aspect of ancestor; IEA electronic annotation

Genes annotated directly (4):
- ALPL (alkaline phosphatase, biomineralization associated): involved in, IEA
- BGLAP (bone gamma-carboxyglutamate protein): involved in, IEA
- CDKN2D (cyclin dependent kinase inhibitor 2D): involved in, IEA
- CYP27B1 (cytochrome P450 family 27 subfamily B member 1): involved in, IBA; IEA

Further genes annotated to more specific terms (4):
CDON FES VDR SFRP1
